Curated Gene Ontology annotations of one organism
Evidence codes: ISS sequence or structural similarity

extracellular region (cellular component, GO:0005576)
- P86653 (Periviscerokinin-1): located in, ISS
- P86654 (Periviscerokinin-2): located in, ISS

Organism: Gongylus gongylodes
